# glycerophospholipid catabolic process

Organism: Candida albicans SC5314
Source: Gene Ontology annotations
Aspect: biological process
Evidence codes: IBA biological aspect of ancestor; IMP mutant phenotype

The chemical reactions and pathways resulting in the breakdown of glycerophospholipids, any derivative of glycerophosphate that contains at least one O-acyl, O-alkyl, or O-alkenyl group attached to the glycerol residue.

Genes annotated directly (1):
- GDE1 (glycerophosphocholine phosphodiesterase): acts upstream of or within, IMP PMID:24114876 | involved in, IBA

Genes annotated directly: involved in, IBA (7):
- CAALFM_C602420WA (phosphatidylglycerol phospholipase)
- PLB1 (Plb1p)
- PLB2 (Plb2p)
- PLB3 (lysophospholipase)
- PLB4.5 (Plb4.5p)
- PLB5 (Plb5p)
- SPO1 (putative carboxylic ester hydrolase)

Further genes annotated to more specific terms (1):
- ATG15 (triglyceride lipase)

Identifier: GO:0046475
Synonyms: glycerophospholipid breakdown; glycerophospholipid catabolism; glycerophospholipid degradation; phosphoglyceride catabolic process; phosphoglyceride catabolism
Parent terms: is a glycerophospholipid metabolic process; is a phospholipid catabolic process; is a glycerolipid catabolic process
Child terms with annotated genes: phosphatidylserine catabolic process (1)
